# Increased Erythrocyte Cell Number MP:0003131

Organism: Mus musculus
Source: Enrichr library MGI Mammalian Phenotype Level 4 2024
Set type: genes associated with a phenotype
Resource: http://www.informatics.jax.org/

Genes (95):
Adam17, Adamtsl4, AKR1C4, Amt, Ank1, Ap4e1, Arhgef1, Arid4a, Asah1, Bcl2l11, Bcl6b, Casp8, Cfb, Cldn4, Clec10a, Coro1c, Ctnna2, Cyb561, Dcdc2b, Dhx15, Dido1, Dock6, Eme1, Epas1, Esr2,
Fam107b, Fam110b, Fam163a, Ferry3, Fes, Gpr183, Gpx7, Hbq1a, Hmgb3, Jak1, Jak2, Kctd11, Kit, Lcn2, Lmod3, Lpcat2, Lrfn2, Lrfn5, Luc7l, Luc7l3, Mccc2, Mdm4, Morn3, Mtpap, Mybbp1a,
Myh1, Npr3, Nsun2, Ociad1, Phkg2, Pi4ka, Prkcd, Rab3c, Rab3il1, Rab5a, Rad1, Runx1, Rxfp2, Setd6, Slc40a1, Smap1, Socs3, Steap3, Stx2, Svep1, Tcaf2, Tcim, Tent5c, Tet2, Tfrc,
Tmcc2, Tmem212, Tmem72, Tpgs2, Tppp, Ttc39c, Txnl1, U2surp, Ubac1, Uckl1, Ucp1, Unk, Vegfb, Vhl, Wars1, Wdr45, Ydjc, Zfp532, Zfp638, Zfpm1
